Organism: Homo sapiens
Source: miEAA, miRTarBase mature

microRNAs (35):
hsa-miR-1233-5p, hsa-miR-1298-3p, hsa-miR-185-5p, hsa-miR-30c-1-3p, hsa-miR-30c-2-3p, hsa-miR-3165, hsa-miR-335-5p, hsa-miR-4306, hsa-miR-452-3p, hsa-miR-4644, hsa-miR-4667-5p, hsa-miR-4700-5p, hsa-miR-5192, hsa-miR-541-3p, hsa-miR-6134, hsa-miR-637, hsa-miR-654-5p, hsa-miR-6731-5p, hsa-miR-6751-5p, hsa-miR-6752-5p, hsa-miR-6769a-5p, hsa-miR-6769b-5p, hsa-miR-6778-5p, hsa-miR-6788-5p, hsa-miR-6803-5p,
hsa-miR-6835-5p, hsa-miR-6842-5p, hsa-miR-6878-5p, hsa-miR-6880-5p, hsa-miR-7110-5p, hsa-miR-7155-5p, hsa-miR-8071, hsa-miR-8085, hsa-miR-8089, hsa-miR-92a-2-5p

microRNA set: ZNF251
